# ZNF322 (zinc finger protein 322)

Organism: Homo sapiens
Source: ChEA3 tissue library, ovary
Content: genes co-expressed with the factor in samples of this tissue

Co-expressed genes (300):
FAM8A1, SP3, XPO1, ZBTB44, TIA1, SPAST, MOB1A, ZNF451, ZBTB41, ZNF148, SF3B1, NCKAP1, CREB1, CAND1, HNRNPLL, ALG10B, CGGBP1, SLC35A5, DDX6, SLC30A6, PLCG2, PPP4R2, CTNNB1, SERP1, PCNP,
ZNF770, GABPA, B3GNT2, ZNF680, MFN1, DPY19L4, ZNF644, ARL5B, TMEM106B, FEM1B, ELMOD2, ZNF800, ATL2, TRUB1, MAGT1, ZMYM4, ENPP4, PPEF2, FBXL3, RBBP4, AFTPH, ZNF518A, KANSL1L, CUL5, KLHL24,
NRSN1, PCMTD1, COP1, ZDHHC20, GLRX5, PCMTD2, ZNF681, FHIP2A, HBP1, RPS3A, SCYL2, PHIP, ADD3, MAN1A2, H2AC7, OXR1, ZFR, ZKSCAN8, H1-3, TMEM165, TRMT1L, ARL5A, ZMYM2, CPNE3, ZNF626,
RPL10A, HMGN4, FOXN2, H1-2, PRKCI, SRP9, PYURF, CFAP97, NDUFB1, EDEM3, ZNF627, PPM1A, REST, STAG2, RPS7, ARHGAP12, TOMM70, SLC30A9, ZNF543, ZYG11B, AHR, HIPK3, H2BC4, ZNF292, ZNF254,
BMPR1A, NDUFS1, RIMBP3C, PLLP, TBL1XR1, FRS2, H4C4, ARPC5, ASNSD1, RLF, SLC5A3, MAT2B, STK38L, ZMYM1, CEP70, RPS18, PREPL, ZNF33A, DCUN1D1, ZNF24, ZBTB10, LMBR1, ANKIB1, UBE3A, G2E3,
WASL, UBR2, NAB1, MTPN, CANX, AGL, RIF1, MORC3, PTPN4, DSG2, C5orf24, SIKE1, ZNF260, KRIT1, FBXL4, ZBTB1, MRS2, SUCO, NIPSNAP2, ZNF146, TMEM260, CCNT2, RBM27, SINHCAF, ZBTB33,
CD46, RPS10, LMAN1, ZNF709, ZNF737, ATP6V1A, IFT70B, ZNF572, POLR2M, TSLIG2, LRPPRC, MBOAT1, MAP9, ARHGAP5, APPL1, RICTOR, ZNF107, PTAR1, BIRC6, OSBPL8, MYNN, LIN7C, SPIN1, DNAJC10, SCAMP1,
XRCC5, DIPK2A, TXNDC16, MRPL42, RPS11, MIER1, GOLM2, PNRC1, MARCHF7, USP1, ZNF623, ITCH, H1-5, H4C6, EIF1AX, CMTM6, PPP4R3B, NUP133, POLR2B, PUM2, NUP205, FAM20B, EXOC4, HLTF, SLC35A3,
PIK3C2A, RPRD1A, TRAPPC8, THNSL1, POT1, RPS15A, H3-3A, ZNF91, ADNP, RBBP9, AZIN1, ZNF664, SKIL, MKLN1, FASTKD2, LRRC58, CTDSPL2, WDR48, RLIM, PDS5A, TMED10, PIK3CA, TMED2, TM9SF2, PRKRA,
TMEM230, CIBAR1, LIMS1, CAPZA2, AC005086.3, SNX13, LMBRD2, FPGT, ZNF32, PURB, ZNF678, ZZZ3, CEP97, RHOQ, PIK3R4, OSBPL10, AGFG1, IREB2, HEATR1, RNF138, SLC25A40, PPP1CB, CCNG2, ZNF93, THUMPD1,
ITM2B, TOMM20, UHMK1, ZNF730, RYK, EXOC1, MON2, OMA1, GTF2I, DCTN4, NRIP1, PAIP1, ELF2, ZFX, MAP4K3, NPAT, XRN2, BBS10, SSR1, CARF, BMPR2, ZNF808, SLC25A46, XIAP, DCK,
ZNF879, VCPIP1, DHX40, VEZF1, SACK1A, ZBTB6, RAB3GAP2, SOCS5, SUB1, PEX13, SLC25A36, SEPTIN2, NARS2, ZC3H11A, RAB22A, FNIP1, FBXL5, YTHDF3, PTCD3, SYAP1, ZFP62, RAB2A, EIF2AK2, IFNGR2, ZNF253
